# LYSMD3

Organism: Homo sapiens
Source: miEAA, miRTarBase mature

microRNAs (38):
- hsa-miR-17-5p
- hsa-miR-651-3p
- hsa-miR-101-3p
- hsa-miR-519d-3p
- hsa-miR-580-5p
- hsa-miR-3681-3p
- hsa-miR-340-5p
- hsa-miR-27b-3p
- hsa-miR-144-3p
- hsa-miR-6835-3p
- hsa-miR-20a-5p
- hsa-miR-205-5p
- hsa-miR-106b-5p
- hsa-miR-5009-3p
- hsa-miR-27a-3p
- hsa-miR-93-5p
- hsa-miR-410-3p
- hsa-miR-192-5p
- hsa-miR-181a-5p
- hsa-miR-4517
- hsa-miR-216a-3p
- hsa-miR-3120-3p
- hsa-miR-124-3p
- hsa-miR-4422
- hsa-miR-374a-3p
- hsa-miR-5583-3p
- hsa-miR-20b-5p
- hsa-miR-384
- hsa-miR-502-3p
- hsa-miR-128-3p
- hsa-miR-3910
- hsa-miR-944
- hsa-miR-3908
- hsa-miR-3685
- hsa-miR-3714
- hsa-miR-506-3p
- hsa-miR-501-3p
- hsa-miR-380-3p
